Phenotype: decreased homologous chromosome pairing at cis-acting homologous chromosome pairing region
Species: Schizosaccharomyces pombe
Database: PomBase single-locus phenotype annotations
Description: A cellular process phenotype in which homologous chromosome pairing during meiosis (synapsis) is decreased (i.e. occurs to a lower extent) at a cis-acting homologous chromosome pairing region such as the omt3 locus on chromosome 1 or the sme2 locus on chromosome 2.
Identifier: FYPO:0003054
Synonyms: decreased homologous chromosome pairing at meiosis at cis-acting homologous chromosome pairing region; decreased synapsis at cis-acting homologous chromosome pairing region; reduced homologous chromosome pairing at cis-acting homologous chromosome pairing region
Parent terms: is a decreased homologous chromosome pairing; is a abnormal homologous chromosome pairing at cis-acting homologous chromosome pairing region
Child terms with annotated genes: decreased homologous chromosome pairing at cis-acting homologous chromosome pairing region on chromosome 1 (2); decreased homologous chromosome pairing at cis-acting homologous chromosome pairing region on chromosome 2 (6); decreased homologous chromosome pairing at cis-acting homologous chromosome pairing region on chromosome 3 (2)

Genes whose perturbation gives this phenotype (1):
- bqt1 (bouquet formation protein Bqt1): bqt1delta (deletion, microscopy) PMID:22582262

Further genes annotated to more specific terms (7):
- pcf11 (cleavage and polyadenylation specificity factor)
- ctf1 (cleavage and polyadenylation specificity factor complex subunit Ctf1)
- rhn1 (RNA polymerase II transcription termination factor)
- rna15 (RNA-binding protein)
- pab2 (poly(A)-binding protein Pab2)
- omt3 (ncRNA)
- seb1 (poly(A)site selection protein Seb1)
